# FoxK (Forkhead box K)

Organism: Drosophila melanogaster
Source: ChIP-Atlas target genes
Method: ChIP-seq peaks within 1 kb of the transcription start site, averaged over public experiments; at most 1,000 genes are listed

Genes ranked by mean peak score (1000):
His2B:CG33876, His2B:CG33874, His2B:CG33872, His2A:CG33859, His2A:CG33856, His2A:CG33853, ave, Rpn6, LanA, CG5644, His4:CG33909, His4:CG33905, His4:CG33903, His4:CG33901, His4:CG33889, His4:CG33887, His4:CG33885, His4:CG33883, His4:CG31611, His3:CG33866, His3:CG33863, His3:CG33860, His3:CG33857, His3:CG33854, His3:CG33851,
His3:CG33848, His3:CG33845, His3:CG33842, His3:CG33839, His3:CG33836, His3:CG33833, His3:CG33815, His3:CG33812, His3:CG33809, His3:CG33806, His3:CG33803, His3:CG31613, Nrg, His3:CG33830, His3:CG33827, His3:CG33824, His3:CG33821, His3:CG33818, RhoGAP93B, mtSSB, Creld, CG4502, Hsp70Ba, Snx27, ORY,
eIF2Balpha, Vps13B, hts, CalpA, NAT1, CG13692, CG11885, Dhc64C, bchs, CG12163, ome, RpL32, CG7943, PGAP3, Hsepi, Pym, Gp150, His1:CG33813, His1:CG31617, CG3631, kibra, Ube3a, CG7600, CG2924, Jupiter,
Capr, CG6325, unc79, hdm, Ykt6, Ubc6, Oatp30B, CG13096, Coq7, CG14441, CG14440, SMC1, Hsp68, pds5, Mppe, Prosalpha7, CG5916, Mic26-27, CG1671, His1:CG33864, His1:CG33849, His1:CG33846, His1:CG33843, His1:CG33840, His1:CG33837,
tej, nclb, CG30016, CG30015, Dpit47, Adf1, cuff, CG13185, janB, janA, Sry-beta, Sry-alpha, eIF3f1, bun, ush, ctrip, Pep, CG11857, CG17129, a10, Fit2, Vps16A, TrpRS, CG5510, CG11964,
Sirt7, CG7650, Rab19, CG31974, CG11454, Cep135, CG1965, CG1105, spin, Spn, Regnase-1, stl, CycB, lost, Kyat, CG9853, STUB1, prg, Agpat2, MED7, Cap-H2, Meltrin, Pax, CG13085, Alp12,
su(w[a]), Spec2, Sec24CD, RpL13A, Dph4, Mapmodulin, CG11030, Sar1, aux, CG31516, Hsp110, FAM21, CG11180, CG6761, CG16711, CG30349, CCT8, TER94, CG9175, CG4853, Cubn2, CG14130, mRpL4, TTLL4A, CG4440,
Unc50, CG8043, CG11755, elB, Srp14, EloB, Hacl, CPT2, CG4622, CG11413, nanos, CG11779, hppy, CG14657, pug, CG46459, CG14683, Nup358, CG8950, Mov10, gb, CG5815, Eip78C, Ste12DOR, Ptpmeg2,
inc, CG4281, CG14795, CG14054, Tfb1, Arc2, CkIalpha, CG3744, CG31381, CG11089, CG8613, ast, S, nmo, Pop4, His1:CG33852, His1:CG33807, His1:CG33804, His1:CG33801, jagn, Or9a, Neb-cGP, Epg5, Dbp73D, XNP,
CG5116, CG42488, IntS8, CG5273, RpS2, E2f1, Usp5, BtbVII, psidin, PIG-L, Hira, Alg9, mnb, CG6788, CG2224, CDase, alph, CG31041, tHMG1, CG7326, Dora, CCT1, Ccdc85, cpo, Rab30,
Caper, jar, Su(var)2-HP2, Sec61beta, CG5721, Scm, Dh44, Socs16D, Ptp61F, 312, Sec61alpha, Daxx, ND-B14.5A, blp, CG5478, Der-2, Yip1d1, mRpL47, Kdm3, CG8176, Dpm3, CG13476, CG10561, Map205, CG15073,
RpS30, RIOK2, GlnRS, Vps29, Tfb4, eIF4E6, CG1951, Sf3a1, Irc, rump, osa, mi, RabX1, Pxt, Bulli, CG10147, Npl4, mth, RhoGAP19D, Ptpmeg, Hip1, CG1812, Pp2A-29B, CSN8, CG9641,
CG3165, shot, apt, RfC3, mRpL42, PIG-N, chk, CG45092, CG32939, CG18542, Tnpo-SR, Snapin, HemK2, CrebB, CG9135, CG4610, Mob2, Ste:CG33243, Ste:CG33239, Ste:CG33237, Odj, Rubicon, vers, Rcd2, Ent1,
CG10600, Idh3b, PolA1, RpS28a, Mgat2, Dbp45A, CG13742, Axn, Mgat1, CG43308, Ste:CG33247, Panx, Mtch, Mkp, CG9485, CG34140, p24-2, Unc-115b, CG31493, Ehbp1, cyst, Taf10b, Taf10, CG5114, snama,
RNaseX25, Mitf, trus, gudu, CG5149, Pif1, CG31776, SmD3, Oda, woc, Lk, CG34039, CG31457, PIG-C, Dpm2, CG12016, PXo, Ntan1, grsm, Spc25, RanBPM, Nf1, Phm, Pde11, Pask,
Orc5, Ggt-1, CG15160, Arpc1, robo1, Rad51D, CG8046, Vps15, CG8420, CG4612, Brca2, udd, Prx6b, Nipsnap, MYPT-75D, Cul4, CG11825, cass, Cul5, Bicra, CG14561, CG8768, lectin-22C, Su(dx), tou,
rngo, Rab39, Pdp, Cdc50, ArfGAP1, Ste:CG33238, CG14314, Zdhhc8, UQCR-14, CG10038, BCL7-like, Pvr, CG30195, CG2852, jvl, eff, Pop2, CG6928, CG42673, mRF1, CNBP, CG9849, CG9426, CG44774, CG3548,
ATPsynF, ewg, Chc, CG3777, CG15362, CG15356, Tsr1, Rs1, CG30373, yellow-f2, gammaCOP, CG7488, wmd, levy, RpS29, CG9215, CG8097, Atg14, PRL-1, CG46309, zf30C, Asator, wit, sav, Ublcp1,
RhoGAPp190, kto, sra, Pif1B, Pif1A, CCT7, Bin1, spn-D, shi, CG42788, CG34293, mys, fs(1)h, Sirt4, CG4119, CG1636, CG15343, rux, Ste:CG33246, MCTS1, CG13506, dlp, RecQ5, Sik3, CG31122,
CG10565, Cisd2, CG8149, Brd8, Rtf1, PGAP5, Nf-YB, PolA2, CG31064, CG10462, bcn92, fry, Scsalpha1, CG7341, CG32195, CG17612, CG16717, BubR1, Vago, CG2076, sob, CG5674, Actbeta, mre11, btn,
Rrp40, Eno, Efa6, CheA56a, CG30122, beta-PheRS, Dci, Cog1, MICU3, CG12773, CG11417, CG11342, wkd, kay, Usp7, ftz-f1, Rga, Atu, boca, Rpe, Cdc23, CG31683, CG18858, l(1)G0289, Hsp70Ab,
Hsp70Aa, Usp47, DnaJ-1, CG9776, CG14645, kug, Atpalpha, CG42324, CG32267, CG14971, Fnta, wgn, tio, CG14483, Cont, CG9636, CG33722, CG18749, vimar, foi, Nedd4, GstO1, CG30156, CG17002, Top1,
Paip2, CaBP1, Sodh2, shtd, Rpp25, Pex10, CG6299, CG6294, CG5174, CG17266, CG12099, ecd, Usp1, Spps, CG13806, CG13609, spas, simj, sau, Miro, CG15387, tkv, Iswi, CG33672, Mvk,
vls, sov, bwa, Pop1, Mlc-c, eIF2gamma, Su(var)3-9, Set, Rab26, Pc, heph, fng, Pex1, CG2003, SCCRO4, Pex23, gzl, Rab2, Mob4, wapl, polybromo, Zip48C, Upf1, Df31, FIG4,
HSPC300, CG3163, rut, bigmax, Hmu, Snp, CG42748, CG13501, scu, Swt1, Mesh1, SdhBL, OstDelta, Flo2, Flacc, CG32590, CG14488, Grx5, Sec10, Ogdh, Tlk, Aatf, Cht2, CG8001, CG16865,
Adat1, nsl1, c(3)G, CG6845, Acyp2, wake, loco, Gga, Atxn7, EndoGI, Ccm3, CG6136, CG3407, rhea, bor, asun, Dys, Cad87A, COX7A, CG31211, Arl2, Abl, THADA, Hers, cpb,
wac, DIP2, dgrn, Sec20, CG7394, CG17712, CG17648, SP1029, ref(2)P, homer, Liprin-alpha, CG31106, Saysd1, vilya, dwg, dock, bocks, Ufd1, Sgt1, NaPi-III, CG8617, CG8312, CG3862, Pcif1, RtcB,
stx, ras, Nmdar1, MED28, Cdk2, sp3, CG4553, CG43845, row, MFS15, msl-1, CG10336, Cog4, CG7881, CG6144, fy, emb, Nrx-IV, CG46398, CG43322, CG3732, mEFG1, bdg, Cortactin, AnxB9,
galla-1, exu, Nup75, MED9, CG42518, slo, Ythdc1, Rrp46, Ppox, Lnk, Irp-1B, CG42495, CG12010, raskol, Trax, Cog2, CG32554, Tfb5, Rtnl1, NSD, Crtc, CG31917, BOD1, Vhl, TTLL4B,
CG9067, LPCAT, CG11883, sqz, CG5555, myd, Dim1, CG5359, Trp1, Pcyt1, CG32313, CG31373, CG31278, alpha4GT1, Ste:CG33245, Ste:CG33244, Prp40, CG18596, bsf, Pi3K68D, Ntf-2r, spag, aurA, DnaJ-60, CG42568,
CG3281, CG11396, Ino80, Aptx, fab1, eca, CG33981, xmas, pon, mEFTs, baz, a6, Dhc36C, Alms1a, BEAF-32, CG9630, CG14646, CG4554, PhKgamma, Dysb, pum, Pak, Kpc1, CG42542, beg,
Fit1, CG14995, GC1, CG12213, ms(3)K81, Rb97D, CG5500, P58IPK, Hmr, CG2124, viaf, Tpr2, CG7724, CG3760, CG30427, noc, Roc2, Buffy, M6, Glg1, CycA, CG2147, CG10494, Ndfip, Krn,
CG7484, CG31698, CG15404, Coa8, CG14818, CG14220, CG9515, MED25, Hs6st, Desat1, CG46427, CG17207, omd, flfl, CG12081, Svil, CG42271, CG11263, Naa30A, CG11409, eIF3a, Galt, CG1074, fln, Pfrx,
Nca, CG7646, Ubc7, SMC3, PAN3, CG32486, l(2)34Fd, Rab14, Kap3, CG34348, Pka-R1, G9a, CG3618, CG3038, Dus4, Nup153, Nsun5, CG9784, CG42359, Caf1-55, CG31344, AIMP3, GstE12, su(sable), SmE,
Dredd, CG34132, Sema1a, smp-30, mib1, Tgi, Rab6, Phae1, MrgBP, Ggamma1, CG8547, Abp1, sced, geminin, Urod, Smyd4-1, Atf-2, Taf9, dpr16, sut1, slv, Pp1alpha-96A, CG8089, CG7544, Or67b,
Cyp40, Mpc1, CG42613, htk, CG4537, CG34183, mRpL10, eag, CG9030, CG6791, Sbf, mRpS17, ReepB, Nop60B, CG32407, milt, mbt, Ugt36A1, Or88a, CG12402, ZnT63C, CG14968, dor, Ufc1, CG8389,
cert, Hr3, CG46321, kis, CG5757, CG5098, Atx2, CG18810, vig, Torsin, Cbp80, Usp32, Rab8, Prx6c, Mnn1, MCU, yuri, p24-1, elm, MED27, jp, CG8405, CG7840, dlg1, CG5004,
bug, Fibp, Diap2, Deaf1, Pmvk, Vap33, RpS7, Anp, CG31522, P5CDh2, CG34148, Caf1-105, CG11777, nonA-l, ncm, CG30389, tin, mRpL41, CG8079, Pdk1, mute, PIG-V, hpo, RtGEF, Rai1,
La, Indy, Galphas, CG15120, CG13005, Pbp49, Pabp2, CG42516, fwe, CkIIalpha-i1, CG1142, or, CG34213, vib, sofe, fus, Tmhs, CSN6, CG2186, Aprt, pad, SF2, PPP4R2r, CG2887, Hsp83,
Hsc70-5, CG8531, CG14965, lds, Rpn10, Papss, JMJD6, Muted, CG7071, CG10445, unk, trx, ND-ASHI, Fum1, mRpL39, Prosbeta2, IntS4, IKKepsilon, CG31678, CG7457, neur, hyx, Naa60, Orai, dpy
